GO term: ribonucleoside monophosphate biosynthetic process
Species: Schizosaccharomyces pombe
Database: Gene Ontology annotations
Description: The chemical reactions and pathways resulting in the formation of a ribonucleoside monophosphate, a compound consisting of a nucleobase linked to a ribose sugar esterified with phosphate on the sugar.
Identifier: GO:0009156
Synonyms: ribonucleoside monophosphate anabolism; ribonucleoside monophosphate biosynthesis; ribonucleoside monophosphate formation; ribonucleoside monophosphate synthesis
Parent terms: is a nucleoside monophosphate biosynthetic process
Child terms with annotated genes: purine ribonucleoside monophosphate biosynthetic process (16); pyrimidine ribonucleoside monophosphate biosynthetic process (11); FMN biosynthetic process (1)
Aspect: biological process
Evidence codes: IEA electronic annotation

Genes annotated directly (3):
- SPOM_SPAC4A8.14 (ribose-phosphate pyrophosphokinase): involved in, IEA
- prs5 (ribose-phosphate pyrophosphokinase Prs5): involved in, IEA
- SPOM_SPCC1620.06C (ribose-phosphate pyrophosphokinase): involved in, IEA

Further genes annotated to more specific terms (27):
ada1, ade1, ade10, ade2, ade3, ade4, ade5, ade6, ade7, ade8, ado1, apt1, fmn1, gua1, gua2, hpt1, SPOM_SPAC1B3.01C, SPOM_SPCC965.14C, uck2, ura1, ura2, ura3, ura4, ura5, urg2,
urk1, yfh7
